GO term: TPR domain binding
Species: Saccharomyces cerevisiae S288C
Database: Gene Ontology annotations
Description: Binding to a tetratricopeptide repeat (TPR) domain of a protein, the consensus sequence of which is defined by a pattern of small and large hydrophobic amino acids and a structure composed of helices.
Identifier: GO:0030911
Synonyms: tetratricopeptide repeat domain binding
Parent terms: is a protein domain specific binding
Aspect: molecular function
Evidence codes: EXP inferred from experiment

Genes annotated directly (1):
- HSP82 (Hsp90 family chaperone HSP82): enables, EXP (has input UniProtKB:Q14318) PMID:24012479
